Organism: Saccharomyces cerevisiae S288C
Source: Alliance of Genome Resources disease annotations
Evidence codes: IEA electronic annotation

Associated genes (1):
- RAD10 (DNA repair protein RAD10): implicated via orthology, IEA based on ERCC1 (Hsa)

Further genes annotated to more specific terms (13):
- CDC73 (Cdc73p)
- TUB2 (beta-tubulin)
- RAD2 (ssDNA endodeoxyribonuclease RAD2)
- FUN26 (nucleoside transmembrane transporter FUN26)
- MLH1 (mismatch repair ATPase MLH1)
- AAH1 (adenine deaminase)
- RAD26 (DNA-dependent ATPase RAD26)
- PLC1 (phosphatidylinositol phospholipase C)
- CTA1 (catalase A)
- HCM1 (Hcm1p)
- CTT1 (catalase T)
- SWT21 (Swt21p)
- MSH2 (mismatch repair ATPase MSH2)

Disease: laryngeal disease
Pathological processes involving any part of the LARYNX which coordinates many functions such as voice production, breathing, swallowing, and coughing.
Identifier: DOID:786
Synonyms: laryngeal diseases; larynx disease; larynx diseases
Parent terms: is a Otorhinolaryngologic Diseases; is a upper respiratory tract disease
Child terms with annotated genes: Laryngeal Neoplasms (11); Voice Disorders (2)
